Organism: Homo sapiens
Source: Harmonizome
curated annotations of genes with biological processes

response to interleukin-9: CITED1, JAK3
  Any process that results in a change in state or activity of a cell or an organism (in terms of movement, secretion, enzyme production, gene expression, etc.) as a result of an interleukin-9 stimulus. (Gene Ontology, GO_0071104)
GMP salvage: AMPD1, HPRT1
  Any process which produces guanosine monophosphate from derivatives of it, without de novo synthesis. (Gene Ontology, GO_0032263)
cellular response to caloric restriction: SIRT2
  Any process that results in a change in state or activity of a cell or an organism (in terms of movement, secretion, enzyme production, gene expression, etc.) as a result of a of caloric restriction, insufficient food energy intake. (Gene Ontology, GO_0061433)
peptidyl-cysteine oxidation: CHCHD4, PRDX3, TMX3
  The oxidation of peptidyl-cysteine to peptidyl-L-cysteine sulfinic acid or peptidyl-L-cysteine sulfenic acid. (Gene Ontology, GO_0018171)
phylloquinone metabolic process: CYP4F11, CYP4F12, CYP4F2
  The chemical reactions and pathways involving phylloquinone, a quinone-derived compound synthesized by green plants. Phylloquinone has vitamin K activity and is known as vitamin K1. (Gene Ontology, GO_0042374)
microtubule severing: KATNA1, KATNAL1, SPAST
  The process in which a microtubule is broken down into smaller segments. (Gene Ontology, GO_0051013)
retrotrapezoid nucleus development: PHOX2B
brexanolone catabolic process: HSD17B6
regulation of D-amino-acid oxidase activity: DAOA
  Any process that modulates the frequency, rate or extent of D-amino-acid oxidase activity. (Gene Ontology, GO_1900757)
negative regulation of granulocyte differentiation: ADIPOQ, C1QC, CEACAM1, INPP5D, RARA
  Any process that stops, prevents, or reduces the frequency, rate or extent of granulocyte differentiation. (Gene Ontology, GO_0030853)
aspartyl-tRNA aminoacylation: DARS1, DARS2
  The process of coupling aspartate to aspartyl-tRNA, catalyzed by aspartyl-tRNA synthetase. In tRNA aminoacylation, the amino acid is first activated by linkage to AMP and then transferred to either the 2'- or the 3'-hydroxyl group of the 3'-adenosine residue of the tRNA. (Gene Ontology, GO_0006422)
L-serine import across plasma membrane: SLC1A4, SLC38A2, SLC38A5
cellular response to raffinose: ZFP36L1
protein-heme linkage: HCCS
negative regulation of elastin catabolic process: CST3
  Any process that decreases the rate, frequency or extent of elastin catabolism, the chemical reactions and pathways resulting in the breakdown of elastin. (Gene Ontology, GO_0060311)
regulation of melanocyte differentiation: ZEB2
  Any process that modulates the frequency, rate or extent of melanocyte differentiation. (Gene Ontology, GO_0045634)
serine import across plasma membrane: SLC1A4, SLC38A2, SLC38A5
regulation of cell diameter: PLEK
  Any process that modulates the diameter of a cell, the length of a line segment that crosses through the center of a circular section through a cell. (Gene Ontology, GO_0060305)
detection of peptidoglycan: NOD2
  The series of events in which a peptidoglycan stimulus is received by a cell and converted into a molecular signal. Peptidoglycan is a bacterial cell wall macromolecule. (Gene Ontology, GO_0032499)
regulation of smooth muscle tissue development: TNN
pro-T cell differentiation: SPI1
  The process in which a precursor cell type acquires the specialized features of a pro-T cell. Pro-T cells are the earliest stage of the T cell lineage but are not fully committed. (Gene Ontology, GO_0002572)
positive regulation of dopamine metabolic process: HPRT1, PARK7
  Any process that activates or increases the frequency, rate or extent of the chemical reactions and pathways involving dopamine. (Gene Ontology, GO_0045964)
eosinophil activation involved in immune response: CCL3, FCER1A, VAMP2, VAMP7, VAMP8
  The change in morphology and behavior of a eosinophil resulting from exposure to a cytokine, chemokine, cellular ligand, or soluble factor, leading to the initiation or perpetuation of an immune response. (Gene Ontology, GO_0002278)
DNA demethylation of male pronucleus: STPG4, METTL23, TET3
  The active DNA demethylation of the paternal genome that takes place before the first cell division. (Gene Ontology, GO_0044727)
forebrain neuron differentiation: INHBA, LHX6, LHX8, RAPGEF2, SHANK3, ZSWIM6
  The process in which a relatively unspecialized cell acquires specialized features of a neuron that will reside in the forebrain. (Gene Ontology, GO_0021879)
muscular septum morphogenesis: BMP4, HEY2, TGFBR3
  The process in which the muscular septum is generated and organized. The muscular septum is the lower part of the ventricular septum. (Gene Ontology, GO_0003150)
homocysteine catabolic process: BLMH, CBS, MTRR
  The chemical reactions and pathways resulting in the breakdown of homocysteine, the amino acid alpha-amino-gamma-mercaptobutanoic acid. (Gene Ontology, GO_0043418)
negative regulation of eosinophil extravasation: PTGER4
  Any process that stops, prevents or reduces the frequency, rate or extent of eosinophil extravasation. (Gene Ontology, GO_2000420)
positive regulation of vitamin metabolic process: IFNG, TNF
  Any process that activates or increases the frequency, rate or extent of the chemical reactions and pathways involving a vitamin, one of a number of unrelated organic substances that occur in many foods in small amounts and that are necessary in trace amounts for the normal metabolic functioning of the body. (Gene Ontology, GO_0046136)
negative regulation of hepatocyte apoptotic process: PPARA, PRKAA1, PRKAA2

Collection: GO Biological Process Annotations 2023
